ABL2 (ABL proto-oncogene 2, non-receptor tyrosine kinase)
Homo sapiens, KEA3, STRING.bind library

Content: physical partners from STRING

Interacting proteins (52):
ROBO4, PRTG, GRID2IP, NCK1, CDC42, SDK2, ABI1, ADGRA3, CRK, IGDCC4, SGK3, MAPK3, MAPK15, RAC3, SLIT3, NCKAP1, PIR, PSMA7, CASK, RAC2, LRRC3C, BIRC6, DCC, DLG5, ABI2,
PATJ, A1BG-AS1, SLIT1, ROBO3, CDON, WASF2, NYX, CTNNB1, LRRC3, NEO1, RAC1, LRRC3B, ROBO1, SLIT2, PDZD2, ROBO2, CLASP2, CLASP1, MAGI3, CAP1, CAP2, RIN1, FNDC1, LNX1, ABL1,
IGDCC3, MAPK1
